Limited vertical extraocular movement
Homo sapiens, Human Phenotype Ontology gene annotations

Limited mobility of the eye to move up and down (vertically) within its socket.

Identifier: HP:0025721
Parent terms: is a Limited extraocular movements

Genes with this phenotype in their diseases (6):
- TUBB2B (tubulin beta 2B class IIb): Congenital fibrosis of extraocular muscles (ORPHA:45358, very frequent)
- TUBB3 (tubulin beta 3 class III): Congenital fibrosis of extraocular muscles (ORPHA:45358, very frequent)
- TUBA1A (tubulin alpha 1a): Congenital fibrosis of extraocular muscles (ORPHA:45358, very frequent)
- PHOX2A (paired like homeobox 2A): Congenital fibrosis of extraocular muscles (ORPHA:45358, very frequent)
- KIF21A (kinesin family member 21A): Congenital fibrosis of extraocular muscles (ORPHA:45358, very frequent)
- COL25A1 (collagen type XXV alpha 1 chain): Congenital fibrosis of extraocular muscles (ORPHA:45358, very frequent)
